U2AF complex
Xenopus laevis, Gene Ontology annotations

A heterodimeric protein complex consisting of conserved large and small U2AF subunits that contributes to spliceosomal RNA splicing by binding to consensus sequences at the 3' splice site. U2AF is required to stabilize the association of the U2 snRNP with the branch point.

Identifier: GO:0089701
Synonyms: U2 accessory factor; U2AF
Parent terms: is a nuclear protein-containing complex
Aspect: cellular component
Evidence codes: IEA electronic annotation

Genes annotated directly (3):
- u2af1.L (U2 small nuclear RNA auxiliary factor 1 L homeolog): part of, IEA
- u2af1.S (U2 small nuclear RNA auxiliary factor 1 S homeolog): part of, IEA
- zrsr2.L (zinc finger (CCCH type), RNA binding motif and serine/arginine rich 2 L homeolog): part of, IEA
